5-diphosphoinositol pentakisphosphate 1-kinase activity
Saccharomyces cerevisiae S288C, Gene Ontology annotations

Catalysis of the reaction: ATP + 1D-myo-inositol 5-diphosphate pentakisphosphate = ADP + 1D-myo-inositol bisdiphosphate tetrakisphosphate.

Identifier: GO:0033857
Parent terms: is a diphosphoinositol pentakisphosphate kinase activity
Aspect: molecular function
Evidence codes: IBA biological aspect of ancestor

Genes annotated directly (1):
- VIP1 (inositol polyphosphate kinase VIP1): enables, IBA
